GO term: regulation of membrane lipid distribution
Species: Sus scrofa
Database: Gene Ontology annotations
Description: Any process that modulates the proportions or spatial arrangement of lipids in a cellular membrane.
Identifier: GO:0097035
Parent terms: is a membrane organization; is a regulation of biological quality
Child terms with annotated genes: lipid translocation (57); regulation of phospholipid translocation (2); regulation of plasma membrane sterol distribution (1)
Aspect: biological process
Evidence codes: IBA biological aspect of ancestor; IEA electronic annotation

Genes annotated directly (5):
- ATP11A (ATPase phospholipid transporting 11A): involved in, IEA
- GBA2 (glucosylceramidase beta 2): involved in, IEA
- PRELID1 (PRELI domain containing 1): involved in, IEA
- TLCD1 (TLC domain containing 1): involved in, IBA; IEA
- TLCD2 (TLC domain containing 2): involved in, IBA; IEA

Further genes annotated to more specific terms (58):
- I3LV60
- ATP10A (ATPase phospholipid transporting 10A (putative))
- ABCA1 (ATP binding cassette subfamily A member 1)
- ABCA3 (ATP binding cassette subfamily A member 3)
- LOC100621260
- ATP10B (ATPase phospholipid transporting 10B (putative))
- PCTPA (phosphatidylcholine transfer protein A)
- A0A287AE00
- TRPC5 (transient receptor potential cation channel subfamily C member 5)
- ATP8B3 (ATPase phospholipid transporting 8B3)
- SERINC5 (serine incorporator 5)
- PITPNM1 (phosphatidylinositol transfer protein membrane associated 1)
- ATP8B1 (ATPase phospholipid transporting 8B1)
- MFSD2A (MFSD2 lysolipid transporter A, lysophospholipid)
- ATP8B2 (ATPase phospholipid transporting 8B2)
- LOC100625134 (phospholipid-transporting ATPase IB)
- ATP10D (ATPase phospholipid transporting 10D (putative))
- PLSCR3 (phospholipid scramblase 3)
- XKR8 (XK related 8)
- ATG9A (autophagy related 9A)
- PLSCR1 (phospholipid scramblase 1)
- PITPNA (phosphatidylinositol transfer protein alpha)
- SLC66A2 (solute carrier family 66 member 2)
- PLSCR5 (phospholipid scramblase family member 5)
- ATP9A (ATPase phospholipid transporting 9A)
- A0A5G2R6H6
- ABCA2 (ATP binding cassette subfamily A member 2)
- ATG9B (autophagy related 9B)
- ANO4 (anoctamin 4)
- TMEM63B (transmembrane protein 63B)
- ABCG1 (ATP binding cassette subfamily G member 1)
- ATP11B (ATPase phospholipid transporting 11B (putative))
- ABCA4 (ATP binding cassette subfamily A member 4)
- XKR4 (XK related 4)
- RFT1 (RFT1 homolog)
- LOC100523747 (phospholipid-transporting ATPase IB)
- XKR7 (XK related 7)
- ATP8B4 (ATPase phospholipid transporting 8B4 (putative))
- CLPTM1L (CLPTM1 like)
- ABCB1 (ATP-binding cassette, sub-family B (MDR/TAP), member 1)
- ABCC1 (ATP binding cassette subfamily C member 1)
- CDC50B (cell division cycle 50 P4-ATPase accessory subunit B)
- LOC100156421 (phospholipid-transporting ATPase FetA)
- XKR6 (XK related 6)
- CDC50A (cell division cycle 50 P4-ATPase accessory subunit A)
- PLSCR4 (phospholipid scramblase 4)
- ARV1 (ARV1 homolog, fatty acid homeostasis modulator)
- ANO3 (anoctamin 3)
- FASLG (Fas ligand)
- ABCA7 (ATP binding cassette subfamily A member 7)
- ANO5 (anoctamin 5)
- PITPNB (phosphatidylinositol transfer protein beta)
- TMEM41B (transmembrane protein 41B)
- ATP11C (ATPase phospholipid transporting 11C)
- PITPNM2 (phosphatidylinositol transfer protein membrane associated 2)
- P2RX7 (purinergic receptor P2X 7)
- ATP9B (ATPase phospholipid transporting 9B (putative))
- ATP8A1 (ATPase phospholipid transporting 8A1)
